microRNA set: ACUCAGG
Species: Mus musculus
Database: miEAA, miRBase Seed family mature

microRNAs (1):
- mmu-miR-12198-3p
